# AUUAUUA

Organism: Homo sapiens
Source: miEAA, miRBase Seed family mature

microRNAs (1):
- hsa-miR-126-5p
